Organism: Homo sapiens
Source: TFLink, small- and large-scale evidence (part 1 of 5)

Targets (16025):
A1BG, A2M, A3GALT2, A4GALT, AAAS, AACS, AADAT, AAGAB, AAK1, AAMDC, AAMP, AANAT, AAR2, AARD, AARS1, AARS2, AARSD1, AASDH, AASDHPPT, AASS, AATF, ABAT, ABCA1, ABCA10, ABCA12,
ABCA13, ABCA2, ABCA3, ABCA4, ABCA5, ABCA6, ABCA7, ABCA9, ABCB1, ABCB10, ABCB4, ABCB6, ABCB7, ABCB8, ABCB9, ABCC1, ABCC10, ABCC11, ABCC12, ABCC2, ABCC3, ABCC4, ABCC5, ABCC6, ABCC8,
ABCD1, ABCD2, ABCD3, ABCD4, ABCE1, ABCF1, ABCF2, ABCF3, ABCG1, ABCG2, ABCG4, ABHD1, ABHD10, ABHD11, ABHD12, ABHD12B, ABHD13, ABHD14A, ABHD14A-ACY1, ABHD14B, ABHD15, ABHD16A, ABHD17A, ABHD17B, ABHD17C,
ABHD18, ABHD2, ABHD3, ABHD4, ABHD5, ABHD6, ABHD8, ABI1, ABI2, ABI3, ABI3BP, ABITRAM, ABL1, ABL2, ABLIM1, ABLIM2, ABLIM3, ABR, ABRACL, ABRAXAS1, ABRAXAS2, ABT1, ABTB1, ABTB2, ABTB3,
ACAA1, ACAA2, ACACA, ACACB, ACAD10, ACAD11, ACAD8, ACAD9, ACADL, ACADM, ACADS, ACADSB, ACADVL, ACAP1, ACAP2, ACAP3, ACAT1, ACAT2, ACBD3, ACBD4, ACBD5, ACBD6, ACBD7, ACCS, ACD,
ACE, ACER2, ACER3, ACHE, ACIN1, ACKR1, ACKR2, ACKR3, ACKR4, ACLY, ACO1, ACO2, ACOT11, ACOT12, ACOT13, ACOT2, ACOT4, ACOT7, ACOT8, ACOT9, ACOX1, ACOX2, ACOX3, ACOXL, ACP1,
ACP2, ACP3, ACP5, ACP6, ACP7, ACRBP, ACSBG2, ACSF2, ACSF3, ACSL1, ACSL3, ACSL4, ACSL5, ACSL6, ACSM1, ACSM3, ACSS1, ACSS2, ACSS3, ACTA1, ACTA2, ACTB, ACTBL2, ACTG1, ACTL6A,
ACTL6B, ACTL8, ACTMAP, ACTN1, ACTN2, ACTN3, ACTN4, ACTR10, ACTR1A, ACTR1B, ACTR2, ACTR3, ACTR3B, ACTR3C, ACTR5, ACTR6, ACTR8, ACTRT3, ACVR1, ACVR1B, ACVR1C, ACVR2A, ACVR2B, ACVRL1, ACY1,
ACY3, ACYP1, ACYP2, ADA, ADA2, ADAD2, ADAM10, ADAM11, ADAM12, ADAM15, ADAM17, ADAM19, ADAM22, ADAM23, ADAM28, ADAM29, ADAM32, ADAM33, ADAM8, ADAM9, ADAMTS1, ADAMTS10, ADAMTS12, ADAMTS13, ADAMTS14,
ADAMTS15, ADAMTS16, ADAMTS17, ADAMTS18, ADAMTS19, ADAMTS3, ADAMTS5, ADAMTS6, ADAMTS7, ADAMTS9, ADAMTSL1, ADAMTSL2, ADAMTSL3, ADAMTSL4, ADAMTSL5, ADAP1, ADAP2, ADAR, ADARB1, ADARB2, ADAT1, ADAT2, ADAT3, ADCK1, ADCK2,
ADCK5, ADCY1, ADCY10, ADCY2, ADCY3, ADCY4, ADCY5, ADCY6, ADCY7, ADCY9, ADCYAP1, ADD1, ADD2, ADD3, ADGB, ADGRA1, ADGRA2, ADGRA3, ADGRB1, ADGRB2, ADGRB3, ADGRD1, ADGRD2, ADGRE1, ADGRE2,
ADGRE3, ADGRE5, ADGRF1, ADGRF2P, ADGRF3, ADGRF4, ADGRG1, ADGRG3, ADGRG5, ADGRG6, ADGRG7, ADGRL1, ADGRL2, ADGRL3, ADGRV1, ADH4, ADH5, ADH6, ADHFE1, ADI1, ADIPOR1, ADIPOR2, ADIRF, ADISSP, ADK,
ADM, ADM2, ADM5, ADNP, ADNP2, ADO, ADORA1, ADORA2A, ADORA2B, ADORA3, ADPGK, ADPRH, ADPRHL1, ADPRM, ADPRS, ADRA1A, ADRA1B, ADRA1D, ADRA2A, ADRA2B, ADRA2C, ADRB1, ADRB3, ADRM1, ADSL,
ADSS1, ADSS2, ADTRP, AEBP1, AEBP2, AEN, AFAP1, AFAP1L1, AFAP1L2, AFDN, AFF1, AFF2, AFF3, AFF4, AFG1L, AFG2A, AFG2B, AFG3L2, AFMID, AFP, AFTPH, AGA, AGAP1, AGAP2, AGAP3,
AGBL2, AGBL3, AGBL5, AGFG1, AGFG2, AGGF1, AGK, AGL, AGMAT, AGMO, AGO1, AGO2, AGO3, AGO4, AGPAT1, AGPAT2, AGPAT3, AGPAT4, AGPAT5, AGPS, AGR2, AGRN, AGT, AGTPBP1, AGTRAP,
AGXT, AHCTF1, AHCY, AHCYL1, AHCYL2, AHDC1, AHI1, AHNAK, AHNAK2, AHR, AHRR, AHSA1, AHSA2P, AHSG, AHSP, AIDA, AIF1, AIF1L, AIFM1, AIFM2, AIFM3, AIG1, AIM2, AIMP1, AIMP2,
AIP, AIPL1, AIRE, AIRIM, AJAP1, AJM1, AJUBA, AK1, AK2, AK3, AK4, AK5, AK6, AK7, AK8, AK9, AKAP1, AKAP10, AKAP11, AKAP12, AKAP13, AKAP17A, AKAP19, AKAP3, AKAP5,
AKAP6, AKAP7, AKAP8, AKAP8L, AKAP9, AKIP1, AKIRIN1, AKIRIN2, AKNA, AKNAD1, AKR1A1, AKR1B1, AKR1B10, AKR1B15, AKR1C1, AKR1C2, AKR1C3, AKR1D1, AKR1E2, AKR7A2, AKT1, AKT1S1, AKT2, AKT3, AKTIP,
ALAD, ALAS1, ALB, ALCAM, ALDH16A1, ALDH18A1, ALDH1A1, ALDH1A2, ALDH1A3, ALDH1B1, ALDH1L2, ALDH2, ALDH3A1, ALDH3A2, ALDH3B1, ALDH3B2, ALDH4A1, ALDH5A1, ALDH6A1, ALDH7A1, ALDH9A1, ALDOA, ALDOC, ALG1, ALG10,
ALG10B, ALG11, ALG12, ALG13, ALG14, ALG1L1P, ALG1L2, ALG2, ALG3, ALG5, ALG6, ALG8, ALG9, ALK, ALKAL1, ALKAL2, ALKBH1, ALKBH2, ALKBH3, ALKBH4, ALKBH5, ALKBH6, ALKBH7, ALKBH8, ALLC,
ALMS1, ALOX12, ALOX12B, ALOX5, ALOX5AP, ALOXE3, ALPK1, ALPK2, ALPL, ALS2, ALS2CL, ALX4, ALYREF, AMACR, AMBP, AMBRA1, AMD1, AMDHD1, AMDHD2, AMER1, AMER3, AMFR, AMH, AMHR2, AMIGO1,
AMIGO2, AMIGO3, AMMECR1, AMMECR1L, AMN, AMN1, AMOT, AMOTL1, AMOTL2, AMPD2, AMPD3, AMPH, AMT, AMZ1, AMZ2, ANAPC1, ANAPC10, ANAPC11, ANAPC13, ANAPC15, ANAPC16, ANAPC2, ANAPC4, ANAPC5, ANAPC7,
ANG, ANGEL1, ANGEL2, ANGPT1, ANGPTL1, ANGPTL2, ANGPTL4, ANGPTL6, ANGPTL8, ANHX, ANK1, ANK2, ANK3, ANKAR, ANKDD1A, ANKDD1B, ANKEF1, ANKFN1, ANKFY1, ANKH, ANKHD1, ANKHD1-EIF4EBP3, ANKIB1, ANKLE1, ANKLE2,
ANKMY1, ANKMY2, ANKRA2, ANKRD1, ANKRD10, ANKRD11, ANKRD12, ANKRD13A, ANKRD13B, ANKRD13C, ANKRD13C-DT, ANKRD13D, ANKRD16, ANKRD17, ANKRD18A, ANKRD18B, ANKRD2, ANKRD20A3P, ANKRD22, ANKRD23, ANKRD24, ANKRD26, ANKRD27, ANKRD28, ANKRD29,
ANKRD31, ANKRD33, ANKRD33B, ANKRD34A, ANKRD35, ANKRD36, ANKRD36B, ANKRD36C, ANKRD37, ANKRD39, ANKRD40, ANKRD42, ANKRD44, ANKRD45, ANKRD46, ANKRD49, ANKRD50, ANKRD52, ANKRD53, ANKRD54, ANKRD6, ANKRD60, ANKRD63, ANKRD65, ANKRD7,
ANKRD9, ANKS1A, ANKS1B, ANKS3, ANKS4B, ANKS6, ANKUB1, ANKZF1, ANLN, ANO1, ANO10, ANO2, ANO3, ANO5, ANO6, ANO7, ANO8, ANO9, ANP32A, ANP32B, ANP32E, ANPEP, ANTKMT, ANTXR1, ANTXR2,
ANTXRL, ANXA1, ANXA11, ANXA13, ANXA2, ANXA2R, ANXA3, ANXA4, ANXA5, ANXA6, ANXA7, ANXA9, AOAH, AOC2, AOC3, AOPEP, AOX1, AP1AR, AP1B1, AP1G1, AP1G2, AP1M1, AP1M2, AP1S1, AP1S2,
AP1S3, AP2A1, AP2A2, AP2B1, AP2M1, AP2S1, AP3B1, AP3B2, AP3D1, AP3M1, AP3M2, AP3S1, AP3S2, AP4B1, AP4E1, AP4M1, AP4S1, AP5B1, AP5M1, AP5S1, AP5Z1, APAF1, APBA1, APBA2, APBA3,
APBB1, APBB1IP, APBB2, APBB3, APC, APC2, APCDD1, APEH, APELA, APEX1, APEX2, APH1A, APH1B, API5, APIP, APLF, APLN, APLP1, APLP2, APMAP, APOA1, APOA2, APOA5, APOB, APOBEC3B,
APOBEC3C, APOBEC3D, APOBEC3G, APOBEC3H, APOBR, APOC1, APOC2, APOC3, APOC4, APOD, APOE, APOH, APOL1, APOL2, APOL3, APOL6, APOLD1, APOM, APOO, APOOL, APP, APPBP2, APPL1, APPL2, APRT,
APTX, AQP1, AQP10, AQP11, AQP3, AQP5, AQP6, AQP7, AQP8, AQR, AR, ARAF, ARAP1, ARAP2, ARAP3, ARB2A, ARC, ARCN1, AREG, AREL1, ARF1, ARF3, ARF4, ARF5, ARF6,
ARFGAP1, ARFGAP2, ARFGAP3, ARFGEF1, ARFGEF2, ARFGEF3, ARFIP1, ARFIP2, ARFRP1, ARG1, ARG2, ARGLU1, ARHGAP1, ARHGAP10, ARHGAP11A, ARHGAP11B, ARHGAP12, ARHGAP15, ARHGAP17, ARHGAP18, ARHGAP19, ARHGAP20, ARHGAP21, ARHGAP22, ARHGAP23,
ARHGAP24, ARHGAP25, ARHGAP26, ARHGAP27, ARHGAP28, ARHGAP29, ARHGAP30, ARHGAP31, ARHGAP32, ARHGAP33, ARHGAP35, ARHGAP39, ARHGAP4, ARHGAP40, ARHGAP42, ARHGAP44, ARHGAP45, ARHGAP5, ARHGAP6, ARHGAP8, ARHGAP9, ARHGDIA, ARHGDIB, ARHGDIG, ARHGEF1,
ARHGEF10, ARHGEF10L, ARHGEF11, ARHGEF12, ARHGEF15, ARHGEF16, ARHGEF17, ARHGEF18, ARHGEF19, ARHGEF2, ARHGEF25, ARHGEF26, ARHGEF28, ARHGEF3, ARHGEF33, ARHGEF37, ARHGEF38, ARHGEF39, ARHGEF4, ARHGEF40, ARHGEF6, ARHGEF7, ARHGEF9, ARID1A, ARID1B,
ARID2, ARID3A, ARID3B, ARID3C, ARID4A, ARID4B, ARID5A, ARID5B, ARIH1, ARIH2, ARIH2OS, ARK2C, ARK2N, ARL1, ARL10, ARL11, ARL13B, ARL14, ARL14EP, ARL15, ARL16, ARL2, ARL2-SNX15, ARL2BP, ARL3,
ARL4A, ARL4C, ARL4D, ARL5A, ARL5B, ARL5C, ARL6, ARL6IP1, ARL6IP4, ARL6IP5, ARL6IP6, ARL8A, ARL8B, ARLN, ARMC1, ARMC10, ARMC12, ARMC2, ARMC3, ARMC5, ARMC6, ARMC7, ARMC8, ARMC9, ARMCX2,
ARMCX3, ARMCX4, ARMCX5, ARMCX6, ARMH1, ARMH2, ARMH3, ARMH4, ARNT, ARNT2, ARPC1A, ARPC1B, ARPC2, ARPC3, ARPC4, ARPC4-TTLL3, ARPC5, ARPC5L, ARPIN, ARPIN-AP3S2, ARPP19, ARPP21, ARRB1, ARRB2, ARRDC1,
ARRDC2, ARRDC3, ARRDC4, ARSA, ARSB, ARSD, ARSF, ARSG, ARSJ, ARSK, ARSL, ART1, ART3, ART4, ART5, ARTN, ARV1, ARVCF, ARX, ASAH1, ASAH2B, ASAP1, ASAP2, ASAP3, ASB1,
ASB13, ASB16, ASB2, ASB3, ASB4, ASB5, ASB6, ASB7, ASB8, ASB9, ASCC1, ASCC2, ASCC3, ASCL1, ASCL2, ASDURF, ASF1A, ASF1B, ASGR1, ASGR2, ASH1L, ASH2L, ASIC1, ASIC2, ASIC3,
ASIC4, ASL, ASMTL, ASNS, ASNSD1, ASPDH, ASPG, ASPH, ASPHD1, ASPHD2, ASPM, ASPN, ASPNAT, ASPRV1, ASPSCR1, ASRGL1, ASS1, ASTE1, ASTL, ASTN2, ASXL1, ASXL2, ASXL3, ATAD1, ATAD2,
ATAD2B, ATAD3A, ATAD3B, ATAD5, ATAT1, ATE1, ATF1, ATF2, ATF3, ATF4, ATF5, ATF6, ATF6B, ATF7, ATF7-NPFF, ATF7IP, ATF7IP2, ATG10, ATG101, ATG12, ATG13, ATG14, ATG16L1, ATG16L2, ATG2A,
ATG2B, ATG3, ATG4A, ATG4B, ATG4C, ATG4D, ATG5, ATG7, ATG9A, ATG9B, ATIC, ATL1, ATL2, ATL3, ATM, ATMIN, ATN1, ATOH1, ATOH8, ATOSA, ATOSB, ATOX1, ATP10A, ATP10B, ATP10D,
ATP11A, ATP11B, ATP11C, ATP12A, ATP13A1, ATP13A2, ATP13A3, ATP13A4, ATP13A5, ATP1A1, ATP1A3, ATP1A4, ATP1B1, ATP1B2, ATP1B3, ATP23, ATP2A1, ATP2A2, ATP2A3, ATP2B1, ATP2B2, ATP2B4, ATP2C1, ATP2C2, ATP4A,
ATP5F1A, ATP5F1B, ATP5F1C, ATP5F1D, ATP5F1E, ATP5IF1, ATP5MC1, ATP5MC2, ATP5MC3, ATP5ME, ATP5MF, ATP5MF-PTCD1, ATP5MG, ATP5MJ, ATP5MK, ATP5PB, ATP5PD, ATP5PF, ATP5PO, ATP6AP1, ATP6AP1L, ATP6AP2, ATP6V0A1, ATP6V0A2, ATP6V0A4,
ATP6V0B, ATP6V0C, ATP6V0D1, ATP6V0D2, ATP6V0E1, ATP6V0E2, ATP6V1A, ATP6V1B1, ATP6V1B2, ATP6V1C1, ATP6V1C2, ATP6V1D, ATP6V1E1, ATP6V1E2, ATP6V1F, ATP6V1G1, ATP6V1G2, ATP6V1G2-DDX39B, ATP6V1H, ATP7A, ATP7B, ATP8A1, ATP8A2, ATP8B1, ATP8B2,
ATP8B3, ATP8B4, ATP9B, ATPAF1, ATPAF2, ATPSCKMT, ATR, ATRAID, ATRIP, ATRN, ATRNL1, ATRX, ATXN1, ATXN10, ATXN1L, ATXN2, ATXN2L, ATXN3, ATXN7, ATXN7L1, ATXN7L2, ATXN7L3, ATXN7L3B, AUH, AUNIP,
AUP1, AURKA, AURKAIP1, AURKB, AUTS2, AVEN, AVIL, AVL9, AVP, AVPI1, AVPR1A, AVPR1B, AVPR2, AXDND1, AXIN1, AXIN2, AXL, AZI2, AZIN1, AZIN2, AZU1, B2M, B3GALNT1, B3GALNT2, B3GALT2,
B3GALT4, B3GALT6, B3GAT1, B3GAT2, B3GAT3, B3GLCT, B3GNT2, B3GNT3, B3GNT4, B3GNT5, B3GNT6, B3GNT7, B3GNT8, B3GNT9, B4GALNT1, B4GALNT2, B4GALNT3, B4GALNT4, B4GALT1, B4GALT2, B4GALT3, B4GALT4, B4GALT5, B4GALT6, B4GALT7,
B4GAT1, B9D1, B9D2, BAALC, BABAM1, BABAM2, BACE1, BACE2, BACH1, BACH2, BAD, BAG1, BAG2, BAG3, BAG4, BAG5, BAG6, BAHCC1, BAHD1, BAIAP2, BAIAP2L1, BAIAP2L2, BAIAP3, BAK1, BAMBI,
BANF1, BANK1, BANP, BAP1, BAP18, BARD1, BARHL1, BARHL2, BARX1, BARX2, BASP1, BATF, BATF2, BATF3, BAX, BAZ1A, BAZ1B, BAZ2A, BAZ2B, BBC3, BBIP1, BBLN, BBOF1, BBOX1, BBS1,
BBS10, BBS12, BBS2, BBS4, BBS5, BBS7, BBS9, BBX, BCAM, BCAN, BCAP29, BCAP31, BCAR1, BCAR3, BCAS1, BCAS2, BCAS3, BCAS4, BCAT1, BCAT2, BCCIP, BCDIN3D, BCHE, BCKDHA, BCKDHB,
BCKDK, BCL10, BCL11A, BCL11B, BCL2, BCL2A1, BCL2L1, BCL2L11, BCL2L12, BCL2L13, BCL2L14, BCL2L15, BCL2L2, BCL3, BCL6, BCL6B, BCL7A, BCL7B, BCL7C, BCL9, BCL9L, BCLAF1, BCO1, BCO2, BCOR,
BCORL1, BCR, BCS1L, BDH1, BDH2, BDKRB1, BDKRB2, BDNF, BDP1, BECN1, BEGAIN, BEND3, BEND4, BEND5, BEND6, BEND7, BEST1, BEST3, BET1, BET1L, BEX3, BEX4, BFAR, BFSP1, BFSP2,
BGLAP, BHLHA15, BHLHA9, BHLHE22, BHLHE23, BHLHE40, BHLHE41, BICC1, BICD1, BICD2, BICDL1, BICDL2, BICRA, BICRAL, BID, BIK, BIN1, BIN2, BIN3, BIRC2, BIRC3, BIRC5, BIRC6, BIRC7, BIVM,
BIVM-ERCC5, BKGD, BLACE, BLCAP, BLID, BLK, BLM, BLMH, BLNK, BLOC1S1, BLOC1S2, BLOC1S3, BLOC1S4, BLOC1S5, BLOC1S5-TXNDC5, BLOC1S6, BLTP1, BLTP2, BLTP3A, BLTP3B, BLVRA, BLVRB, BLZF1, BMAL1, BMAL2,
BMERB1, BMF, BMI1, BMP1, BMP2, BMP2K, BMP4, BMP5, BMP6, BMP7, BMP8A, BMP8B, BMPER, BMPR1A, BMPR1B, BMPR2, BMS1, BMX, BNC1, BNC2, BNIP1, BNIP2, BNIP3, BNIP3L, BNIP5,
BNIPL, BOC, BOD1, BOD1L1, BOLA1, BOLA3, BOLL, BOP1, BORA, BORCS5, BORCS6, BORCS7, BORCS7-ASMT, BORCS8, BPGM, BPHL, BPI, BPIFB2, BPIFB4, BPNT1, BPNT2, BPTF, BRAF, BRAP, BRAT1,
BRCA1, BRCA2, BRCC3, BRD1, BRD10, BRD2, BRD3, BRD3OS, BRD4, BRD7, BRD8, BRD9, BRDT, BRF1, BRF2, BRI3, BRI3BP, BRICD5, BRINP2, BRINP3, BRIP1, BRIX1, BRK1, BRME1, BRMS1,
BRMS1L, BROX, BRPF1, BRPF3, BRSK1, BRSK2, BRWD1, BRWD3, BSCL2, BSDC1, BSG, BSN, BSND, BSPRY, BST1, BST2, BSX, BTAF1, BTBD1, BTBD10, BTBD16, BTBD17, BTBD18, BTBD19, BTBD2,
BTBD3, BTBD6, BTBD7, BTBD8, BTBD9, BTC, BTD, BTF3, BTF3L4, BTG1, BTG2, BTG3, BTG4, BTK, BTLA, BTN1A1, BTN2A1, BTN2A2, BTN3A1, BTN3A3, BTNL8, BTNL9, BTRC, BUB1, BUB1B,
BUB3, BUD13, BUD23, BUD31, BYSL, BZW1, BZW2, C10orf105, C10orf143, C10orf53, C10orf55, C10orf67, C10orf90, C11orf16, C11orf21, C11orf24, C11orf52, C11orf65, C11orf68, C11orf71, C11orf86, C11orf91, C11orf96, C11orf97, C11orf98,
C12orf42, C12orf43, C12orf56, C12orf57, C12orf60, C12orf76, C13orf46, C14orf119, C14orf180, C14orf39, C14orf93, C15orf40, C15orf61, C15orf62, C16orf46, C16orf54, C16orf86, C16orf89, C16orf95, C16orf96, C17orf100, C17orf107, C17orf113, C17orf58, C17orf67,
C17orf75, C18orf21, C18orf32, C18orf54, C19orf12, C19orf25, C19orf33, C19orf38, C19orf44, C19orf47, C19orf48P, C19orf53, C19orf67, C19orf73, C19orf81, C19orf85, C1D, C1GALT1, C1GALT1C1, C1GALT1C1L, C1orf105, C1orf116, C1orf122, C1orf159, C1orf162,
C1orf167, C1orf174, C1orf185, C1orf198, C1orf21, C1orf210, C1orf216, C1orf232, C1orf35, C1orf50, C1orf52, C1orf53, C1orf56, C1orf74, C1orf94, C1QBP, C1QC, C1QL1, C1QL2, C1QL3, C1QL4, C1QTNF1, C1QTNF12, C1QTNF2, C1QTNF4,
C1QTNF5, C1QTNF6, C1QTNF8, C1QTNF9, C1QTNF9B, C1R, C1RL, C1S, C2, C20orf141, C20orf144, C20orf203, C20orf204, C20orf96, C21orf58, C21orf91, C22orf15, C22orf23, C22orf39, C22orf46P, C2CD2, C2CD2L, C2CD3, C2CD4A, C2CD4B,
C2CD4C, C2CD4D, C2CD5, C2orf15, C2orf42, C2orf66, C2orf68, C2orf69, C2orf72, C2orf76, C2orf81, C2orf92, C3, C3AR1, C3orf18, C3orf38, C3orf52, C3orf62, C3orf70, C3orf80, C3orf86P, C4BPA, C4BPB, C4orf33, C4orf36,
C4orf46, C4orf50, C4orf51, C5, C5AR1, C5AR2, C5orf15, C5orf22, C5orf24, C5orf34, C5orf47, C5orf52, C5orf63, C5orf67, C6orf118, C6orf120, C6orf132, C6orf136, C6orf141, C6orf15, C6orf47, C6orf52, C6orf58, C6orf62, C6orf89,
C7, C7orf25, C7orf57, C8A, C8G, C8orf33, C8orf44, C8orf58, C8orf74, C8orf76, C8orf82, C8orf88, C9, C9orf40, C9orf43, C9orf72, C9orf78, C9orf85, CA1, CA10, CA11, CA12, CA13, CA14, CA2,
CA4, CA5A, CA5B, CA7, CA8, CA9, CAAP1, CAB39, CAB39L, CABCOCO1, CABIN1, CABLES1, CABLES2, CABP1, CABP4, CABP5, CABP7, CABYR, CACFD1, CACHD1, CACNA1A, CACNA1C, CACNA1D, CACNA1E, CACNA1F,
CACNA1G, CACNA1H, CACNA1S, CACNA2D1, CACNA2D2, CACNA2D3, CACNA2D4, CACNB1, CACNB2, CACNB3, CACNB4, CACNG1, CACNG2, CACNG4, CACNG6, CACNG7, CACNG8, CACTIN, CACUL1, CACYBP, CAD, CADM1, CADM2, CADM3, CADM4,
CADPS, CADPS2, CAGE1, CALB1, CALB2, CALCB, CALCOCO1, CALCOCO2, CALCRL, CALD1, CALHM1, CALHM2, CALHM3, CALHM4, CALHM5, CALHM6, CALM1, CALM2, CALM3, CALML4, CALML5, CALN1, CALR, CALR3, CALU,
CALY, CAMK1, CAMK1D, CAMK1G, CAMK2A, CAMK2B, CAMK2D, CAMK2G, CAMK2N1, CAMK2N2, CAMK4, CAMKK1, CAMKK2, CAMKMT, CAMKV, CAMLG, CAMP, CAMSAP1, CAMSAP2, CAMSAP3, CAMTA1, CAMTA2, CAND1, CAND2, CANT1,
CANX, CAP1, CAP2, CAPG, CAPN1, CAPN10, CAPN11, CAPN12, CAPN14, CAPN15, CAPN2, CAPN5, CAPN7, CAPN8, CAPN9, CAPNS1, CAPRIN1, CAPRIN2, CAPS, CAPS2, CAPZA1, CAPZA2, CAPZB, CARD10, CARD11,
CARD14, CARD19, CARD8, CARD9, CARF, CARHSP1, CARINH, CARM1, CARMIL1, CARMIL2, CARMIL3, CARNMT1, CARNS1, CARS1, CARS2, CASC3, CASD1, CASK, CASKIN1, CASKIN2, CASP1, CASP10, CASP2, CASP3, CASP4,
CASP6, CASP7, CASP8, CASP9, CASQ1, CASS4, CAST, CASTOR1, CASTOR2, CASTOR3P, CASZ1, CAT, CATIP, CATSPER1, CATSPER4, CATSPERD, CATSPERE, CATSPERG, CATSPERQ, CATSPERZ, CAV1, CAV2, CAVIN1, CAVIN2, CAVIN3,
CAVIN4, CBARP, CBFA2T2, CBFA2T3, CBFB, CBL, CBLB, CBLC, CBLL1, CBLN1, CBLN2, CBLN3, CBR1, CBR3, CBR4, CBX1, CBX2, CBX3, CBX4, CBX5, CBX6, CBX7, CBX8, CBY1, CBY2,
CC2D1A, CC2D1B, CC2D2A, CC2D2B, CCAR1, CCAR2, CCBE1, CCDC102A, CCDC102B, CCDC106, CCDC107, CCDC110, CCDC112, CCDC116, CCDC117, CCDC12, CCDC120, CCDC121, CCDC122, CCDC124, CCDC125, CCDC126, CCDC127, CCDC13, CCDC134,
CCDC136, CCDC137, CCDC138, CCDC14, CCDC140, CCDC141, CCDC142, CCDC146, CCDC148, CCDC149, CCDC15, CCDC150, CCDC152, CCDC154, CCDC157, CCDC159, CCDC163, CCDC167, CCDC169, CCDC17, CCDC170, CCDC171, CCDC174, CCDC175, CCDC177,
CCDC18, CCDC180, CCDC181, CCDC183, CCDC184, CCDC186, CCDC187, CCDC190, CCDC191, CCDC192, CCDC194, CCDC196, CCDC197, CCDC198, CCDC200, CCDC22, CCDC24, CCDC25, CCDC27, CCDC28A, CCDC28A-AS1, CCDC28B, CCDC3, CCDC30, CCDC32,
CCDC33, CCDC34, CCDC38, CCDC39, CCDC40, CCDC42, CCDC43, CCDC47, CCDC50, CCDC51, CCDC57, CCDC59, CCDC6, CCDC61, CCDC62, CCDC63, CCDC66, CCDC68, CCDC69, CCDC7, CCDC70, CCDC71, CCDC71L, CCDC73, CCDC74A,
CCDC77, CCDC78, CCDC8, CCDC80, CCDC82, CCDC83, CCDC85A, CCDC85B, CCDC85C, CCDC86, CCDC87, CCDC88A, CCDC88B, CCDC88C, CCDC89, CCDC9, CCDC90B, CCDC91, CCDC92, CCDC93, CCDC97, CCDC9B, CCER1, CCER2, CCHCR1,
CCIN, CCK, CCKBR, CCL1, CCL15, CCL15-CCL14, CCL17, CCL19, CCL2, CCL20, CCL22, CCL24, CCL25, CCL26, CCL27, CCL28, CCL3, CCL3L1, CCL4, CCL4L1, CCL5, CCL7, CCM2, CCM2L, CCN1,
CCN2, CCN3, CCN5, CCNA1, CCNA2, CCNB1, CCNB1IP1, CCNB2, CCNB3, CCNC, CCND1, CCND2, CCND3, CCNDBP1, CCNE1, CCNE2, CCNF, CCNG1, CCNG2, CCNH, CCNI, CCNI2, CCNJ, CCNJL, CCNK,
CCNL1, CCNL2, CCNO, CCNP, CCNQ, CCNT1, CCNT2, CCNY, CCNYL1, CCP110, CCPG1, CCR1, CCR10, CCR2, CCR3, CCR4, CCR5, CCR6, CCR7, CCR8, CCR9, CCRL2, CCS, CCSAP, CCSER1,
CCSER2, CCT2, CCT3, CCT4, CCT5, CCT6A, CCT6B, CCT7, CCT8, CCZ1, CCZ1B, CD101, CD109, CD14, CD151, CD163L1, CD164, CD164L2, CD177, CD19, CD1C, CD1D, CD200R1, CD200R1L, CD207,
CD209, CD22, CD226, CD24, CD244, CD247, CD248, CD27, CD274, CD276, CD28, CD2AP, CD2BP2, CD300A, CD300C, CD300H, CD300LB, CD300LD, CD300LF, CD300LG, CD302, CD320, CD33, CD34, CD36,
CD37, CD38, CD3D, CD3E, CD3G, CD4, CD40, CD40LG, CD44, CD46, CD47, CD48, CD5, CD52, CD53, CD55, CD58, CD59, CD6, CD63, CD68, CD69, CD70, CD72, CD74,
CD79A, CD79B, CD80, CD81, CD82, CD83, CD84, CD86, CD8A, CD9, CD93, CD96, CD99, CD99L2, CDADC1, CDAN1, CDC123, CDC14A, CDC14B, CDC16, CDC20, CDC20B, CDC23, CDC25A, CDC25B,
CDC25C, CDC26, CDC27, CDC34, CDC37, CDC37L1, CDC40, CDC42, CDC42BPA, CDC42BPB, CDC42BPG, CDC42EP1, CDC42EP2, CDC42EP3, CDC42EP4, CDC42EP5, CDC42SE1, CDC42SE2, CDC45, CDC50A, CDC50B, CDC5L, CDC6, CDC7, CDC73,
CDCA2, CDCA3, CDCA4, CDCA5, CDCA7, CDCA7L, CDCA8, CDCP1, CDCP2, CDH1, CDH10, CDH11, CDH15, CDH17, CDH18, CDH2, CDH20, CDH22, CDH23, CDH24, CDH26, CDH3, CDH4, CDH5, CDH6,
CDH7, CDHR1, CDHR2, CDHR3, CDIN1, CDIP1, CDIPT, CDK1, CDK10, CDK11A, CDK11B, CDK12, CDK13, CDK14, CDK15, CDK16, CDK17, CDK18, CDK19, CDK2, CDK20, CDK2AP1, CDK2AP2, CDK3, CDK4,
CDK5, CDK5R1, CDK5R2, CDK5RAP1, CDK5RAP2, CDK5RAP3, CDK6, CDK7, CDK8, CDK9, CDKAL1, CDKL1, CDKL2, CDKL3, CDKL5, CDKN1A, CDKN1B, CDKN1C, CDKN2A, CDKN2AIP, CDKN2B, CDKN2C, CDKN2D, CDKN3, CDNF,
CDON, CDPF1, CDR2, CDR2L, CDS1, CDS2, CDT1, CDV3, CDX2, CDYL, CDYL2, CEACAM1, CEACAM16, CEACAM19, CEACAM21, CEACAM4, CEACAM5, CEACAM7, CEBPA, CEBPB, CEBPD, CEBPE, CEBPG, CEBPZ, CEBPZOS,
CECR2, CELA1, CELA2A, CELA2B, CELF1, CELF2, CELF3, CELF4, CELF5, CELF6, CELSR1, CELSR2, CELSR3, CEMIP, CEMIP2, CEMP1, CENATAC, CEND1, CENPA, CENPB, CENPBD1P, CENPC, CENPE, CENPF, CENPH,
CENPI, CENPK, CENPL, CENPM, CENPN, CENPO, CENPP, CENPQ, CENPS, CENPS-CORT, CENPT, CENPU, CENPV, CENPW, CENPX, CEP104, CEP112, CEP120, CEP126, CEP128, CEP131, CEP135, CEP15, CEP152, CEP162,
CEP164, CEP170, CEP170B, CEP19, CEP192, CEP20, CEP250, CEP290, CEP295, CEP295NL, CEP350, CEP41, CEP43, CEP44, CEP55, CEP57, CEP57L1, CEP63, CEP68, CEP70, CEP72, CEP76, CEP78, CEP83, CEP85,
CEP85L, CEP89, CEP95, CEP97, CEPT1, CER1, CERCAM, CERK, CERKL, CERS1, CERS2, CERS3, CERS4, CERS5, CERS6, CERT1, CES1, CES2, CES3, CES4A, CETN1, CETN2, CETN3, CFAP100, CFAP107,
CFAP119, CFAP144, CFAP157, CFAP161, CFAP184, CFAP20, CFAP206, CFAP20DC, CFAP210, CFAP221, CFAP251, CFAP263, CFAP276, CFAP298, CFAP298-TCP10L, CFAP299, CFAP300, CFAP36, CFAP410, CFAP418, CFAP43, CFAP45, CFAP46, CFAP52, CFAP53,
CFAP54, CFAP57, CFAP58, CFAP61, CFAP65, CFAP68, CFAP69, CFAP70, CFAP73, CFAP74, CFAP77, CFAP90, CFAP91, CFAP92, CFAP95, CFAP96, CFAP97, CFAP97D1, CFAP99, CFB, CFD, CFDP1, CFH, CFL1, CFL2,
CFLAR, CFP, CFTR, CGAS, CGB2, CGB7, CGGBP1, CGN, CGNL1, CGREF1, CGRRF1, CH25H, CHAC1, CHAC2, CHAD, CHADL, CHAF1A, CHAF1B, CHAMP1, CHAT, CHCHD1, CHCHD10, CHCHD2, CHCHD3, CHCHD4,
CHCHD5, CHCHD6, CHCHD7, CHCT1, CHD1, CHD1L, CHD2, CHD3, CHD4, CHD5, CHD6, CHD7, CHD8, CHD9, CHDH, CHEK1, CHEK2, CHERP, CHFR, CHGA, CHGB, CHI3L1, CHI3L2, CHIC1, CHIC2,
CHID1, CHIT1, CHKA, CHKB, CHKB-CPT1B, CHL1, CHLSN, CHM, CHML, CHMP1A, CHMP1B, CHMP2A, CHMP2B, CHMP3, CHMP4A, CHMP4B, CHMP4C, CHMP5, CHMP6, CHMP7, CHN1, CHN2, CHODL, CHORDC1, CHP1,
CHP2, CHPF, CHPF2, CHPT1, CHRAC1, CHRD, CHRDL1, CHRDL2, CHRM1, CHRM3, CHRM4, CHRNA1, CHRNA2, CHRNA3, CHRNA4, CHRNA5, CHRNA6, CHRNA7, CHRNA9, CHRNB1, CHRNB2, CHRNB4, CHRND, CHRNE, CHRNG,
CHST1, CHST10, CHST11, CHST12, CHST13, CHST14, CHST15, CHST2, CHST3, CHST4, CHST6, CHST7, CHST8, CHST9, CHSY1, CHSY3, CHTF18, CHTF8, CHTOP, CHUK, CHURC1, CHURC1-FNTB, CIAO1, CIAO2A, CIAO2B,
CIAO3, CIAPIN1, CIART, CIB1, CIB2, CIB4, CIBAR1, CIC, CIDEB, CIDEC, CIITA, CILK1, CILP, CILP2, CIMAP1B, CIMAP1C, CIMAP1D, CIMAP3, CIMIP1, CIMIP2A, CIMIP2C, CIMIP4, CIMIP5, CIMIP6, CINP,
CIP2A, CIPC, CIRBP, CIROP, CIROZ, CIRSR, CISD1, CISD2, CISD3, CISH, CIT, CITED1, CITED2, CITED4, CIZ1, CKAP2, CKAP2L, CKAP4, CKAP5, CKB, CKLF, CKLF-CMTM1, CKMT2, CKS1B, CKS2,
CLASP1, CLASP2, CLASRP, CLBA1, CLCA1, CLCC1, CLCF1, CLCN1, CLCN2, CLCN3, CLCN4, CLCN5, CLCN6, CLCN7, CLCNKA, CLCNKB, CLDN1, CLDN10, CLDN12, CLDN14, CLDN15, CLDN16, CLDN19, CLDN2, CLDN20,
CLDN22, CLDN23, CLDN24, CLDN3, CLDN4, CLDN5, CLDN6, CLDN7, CLDN9, CLDND1, CLDND2, CLEC10A, CLEC11A, CLEC12A, CLEC14A, CLEC16A, CLEC17A, CLEC18B, CLEC19A, CLEC2B, CLEC2D, CLEC2L, CLEC3B, CLEC4A, CLEC4C,
CLEC4D, CLEC4G, CLEC5A, CLEC7A, CLGN, CLHC1, CLIC1, CLIC2, CLIC3, CLIC4, CLIC5, CLIC6, CLINT1, CLIP1, CLIP2, CLIP4, CLK1, CLK2, CLK3, CLK4, CLMB, CLMP, CLN3, CLN5, CLN6,
CLN8, CLNK, CLNS1A, CLOCK, CLP1, CLPB, CLPP, CLPS, CLPSL2, CLPTM1, CLPTM1L, CLPX, CLSPN, CLSTN1, CLSTN2, CLSTN3, CLTA, CLTB, CLTC, CLTCL1, CLU, CLUH, CLUL1, CLVS1, CLXN,
CLYBL, CMAS, CMBL, CMC1, CMC2, CMC4, CMIP, CMKLR1, CMKLR2, CMPK1, CMPK2, CMSS1, CMTM1, CMTM2, CMTM3, CMTM4, CMTM6, CMTM7, CMTM8, CMTR1, CMTR2, CMYA5, CNBD2, CNBP, CNDP2,
CNEP1R1, CNGA1, CNGA3, CNGA4, CNGB1, CNIH1, CNIH2, CNIH3, CNIH4, CNKSR1, CNKSR2, CNKSR3, CNN1, CNN2, CNN3, CNNM1, CNNM2, CNNM3, CNNM4, CNOT1, CNOT10, CNOT11, CNOT12, CNOT2, CNOT3,
CNOT4, CNOT6, CNOT6L, CNOT7, CNOT8, CNOT9, CNP, CNPPD1, CNPY2, CNPY3, CNPY4, CNR1, CNR2, CNRIP1, CNST, CNTD1, CNTFR, CNTLN, CNTN1, CNTN2, CNTN4, CNTN5, CNTNAP1, CNTNAP2, CNTNAP5,
CNTRL, CNTROB, COA1, COA3, COA4, COA5, COA6, COA7, COA8, COASY, COBL, COBLL1, COCH, COG1, COG2, COG3, COG4, COG5, COG6, COG7, COG8, COIL, COL10A1, COL11A1, COL11A2,
COL12A1, COL13A1, COL16A1, COL18A1, COL19A1, COL1A1, COL1A2, COL20A1, COL21A1, COL22A1, COL23A1, COL24A1, COL26A1, COL27A1, COL28A1, COL2A1, COL3A1, COL4A1, COL4A2, COL4A3, COL4A4, COL4A5, COL4A6, COL5A1, COL5A2,
COL5A3, COL6A1, COL6A2, COL6A5, COL7A1, COL8A1, COL9A2, COL9A3, COLEC10, COLEC11, COLGALT1, COLGALT2, COLQ, COMMD1, COMMD10, COMMD2, COMMD3, COMMD3-BMI1, COMMD4, COMMD5, COMMD6, COMMD7, COMMD8, COMMD9, COMT,
COMTD1, COP1, COPA, COPB1, COPB2, COPE, COPG1, COPG2, COPRS, COPS2, COPS3, COPS4, COPS5, COPS6, COPS7A, COPS7B, COPS8, COPS9, COPZ1, COPZ2, COQ10A, COQ10B, COQ2, COQ3, COQ4,
COQ5, COQ6, COQ7, COQ8A, COQ8B, COQ9, CORIN, CORO1A, CORO1B, CORO1C, CORO2A, CORO2B, CORO6, CORO7, CORO7-PAM16, COTL1, COX10, COX11, COX14, COX15, COX16, COX17, COX18, COX19, COX20,
COX4I1, COX4I2, COX5A, COX5B, COX6A1, COX6B1, COX6C, COX7A2, COX7A2L, COX7B, COX7C, COX8A, COXFA4, COXFA4L2, COXFA4L3, CP, CPA1, CPA3, CPA4, CPA5, CPA6, CPAMD8, CPAP, CPB1, CPD,
CPE, CPEB1, CPEB2, CPEB3, CPEB4, CPED1, CPHXL, CPLANE1, CPLANE2, CPLX1, CPLX2, CPM, CPN2, CPNE1, CPNE2, CPNE3, CPNE4, CPNE5, CPNE6, CPNE7, CPNE8, CPNE9, CPO, CPOX, CPPED1,
CPQ, CPS1, CPSF1, CPSF2, CPSF3, CPSF4, CPSF4L, CPSF6, CPSF7, CPT1A, CPT1B, CPT1C, CPT2, CPTP, CPVL, CPXM1, CPZ, CR1, CR1L, CR2, CRABP2, CRACD, CRACDL, CRACR2A, CRACR2B,
CRADD, CRAMP1, CRAT, CRB1, CRB2, CRB3, CRBN, CRCP, CREB1, CREB3, CREB3L1, CREB3L2, CREB3L3, CREB3L4, CREB5, CREBBP, CREBL2, CREBRF, CREBZF, CREG1, CREG2, CRELD1, CRELD2, CREM, CRHR1,
CRIM1, CRIP1, CRIP2, CRIP3, CRIPAK, CRIPT, CRIPTO, CRISPLD1, CRISPLD2, CRK, CRKL, CRLF1, CRLF2, CRLF3, CRLS1, CRMP1, CRNKL1, CROCC, CROCC2, CROT, CRPPA, CRTAC1, CRTAP, CRTC1, CRTC2,
CRTC3, CRX, CRY1, CRY2, CRYAB, CRYBA2, CRYBB1, CRYBB3, CRYBG1, CRYBG2, CRYBG3, CRYGC, CRYGN, CRYGS, CRYL1, CRYM, CRYZ, CRYZL1, CS, CSAD, CSDE1, CSE1L, CSF1, CSF1R, CSF2,
CSF2RA, CSF2RB, CSF3, CSF3R, CSGALNACT1, CSGALNACT2, CSHL1, CSK, CSKMT, CSMD1, CSMD2, CSMD3, CSNK1A1, CSNK1D, CSNK1E, CSNK1G1, CSNK1G2, CSNK1G3, CSNK2A1, CSNK2A2, CSNK2B, CSPG4, CSPG5, CSPP1, CSRNP1,
CSRNP2, CSRNP3, CSRP1, CSRP2, CST3, CST6, CST7, CST9, CSTB, CSTF1, CSTF2, CSTF2T, CSTF3, CSTPP1, CT62, CT83, CTBP1, CTBP2, CTBS, CTC1, CTCF, CTCFL, CTDNEP1, CTDP1, CTDSP1

Transcription factor: TCF12 (transcription factor 12)
